Brain expression cluster 43: Hindbrain - Mixed function
Homo sapiens, Human Protein Atlas

Genes (178):
ACLY, ADAMTS6, ADCYAP1, ADGRD2, ADGRG5, AKT1, APOL6, BAK1, BATF2, BST2, BTN3A1, BTN3A2, CABP7, CALCA, CALCRL, CARD9, CETP, CHAT, CHRDL2, CHRNA9, CMPK2, COL14A1, COL22A1, CXCL10, CXCL13,
CXCL9, CYSLTR1, DDX60, DDX60L, DENND2A, DHX58, DNAJC22, DTX3L, EMB, EPSTI1, EVA1A, EVX1, FLT3LG, FMO3, FOXI1, GBP1, GBX1, GCG, GIMAP2, GLRA1, GOLGA8T, GPR82, GRIN3B, GTF2A1L, HELZ2,
HLA-B, HLA-DOA, HLA-DRA, HMCN2, HOXA1, HOXA2, HOXA3, HOXA4, HOXA5, HOXA6, HOXA7, HOXB1, HOXB2, HOXB3, HOXB4, HOXB5, HOXB6, HOXD3, HOXD4, HS3ST3A1, HS3ST3B1, HSPB7, IFI27, IFI35, IFI44,
IFI44L, IFI6, IFIH1, IFIT1, IGHG4, IGHJ1, IGHJ2, IGHV1-69, IGHV3-15, IGHV3-74, IGHV3OR16-9, IGKJ4, IGKJ5, IGKV1-27, IGKV6D-21, IGLJ2, IGLV1-44, IGLV4-3, IRF1, IRF9, ISG15, KCNG4, LBX1, LDLRAD4, LHX3,
LOC127898562, LOC128092250, LY75-CD302, MAB21L2, MAFA, MED12, MSX2, MX1, MX2, MYD88, MYOZ3, NKX1-1, NLRC5, NMS, NPFF, NPPC, NRL, NRM, NXPH4, OAS1, OAS2, OAS3, OASL, OR52K2, PARP12,
PARP14, PARP9, PAX2, PAX7, PAX8, PHOX2B, PLAC8, PLD4, PLSCR1, PRLH, PROK1, PROKR1, PRPH, PSMB9, RAB3D, RSAD2, RTP4, SALL3, SAMD4A, SAMD9, SAMD9L, SKAP1, SKOR2, SLC18A3, SLC22A3,
SLC27A6, SLC6A5, SLC71A2, SMIM10, SNX22, SP110, SPSB4, SQLE, ST3GAL6, STON1-GTF2A1L, TAP1, TBX20, TGFB1, TLX1, TMEM182, TNFRSF13C, TRIM14, TRIM21, UCN3, UNC93B1, USP18, UTS2, VSIR, XAF1, ZBTB42,
ZNF503, ZNF703, ZNFX1
